Transcription factor: MYCN (MYCN proto-oncogene, bHLH transcription factor)
Species: Homo sapiens
Database: ChEA3 tissue library, brain
Content: genes co-expressed with the factor in samples of this tissue

Co-expressed genes (300):
CENPV, RPS13, IGDCC3, CTB-63M22.1, RPS2, IGF2BP1, RPSA, ZNF90, RPL10A, RPS21, RPL11, RPL36, RANBP1, RPL7A, AC016739.2, RPL13, RPL12, RPL19, SNRPF, HMGN1, ODC1, RPL17, SNRPD1, RPL35, NACA,
RPS26, HNRNPD, RPLP0P2, RP11-621K7.1, H3-3A, RPS16, USP17L5, RPL38, RPL22, USP17L12, BTF3, RPL35A, FBL, RAN, USP17L27, USP17L28, USP17L29, USP17L30, RPL14, LSM4, RPL23, SRSF7, TMA7, RP11-397K18.1, RPS17,
PIGL, KRTAP10-13P, ANP32B, AC006386.1, AC012005.1, DEK, FAU, RPL23AP54, CTD-2206N4.1, MTND4LP21, IGLVVI-25-1, AC015818.6, RP13-324D24.1, IGLC4, AC009480.4, MTND5P34, RP1-197O17.3, IGLVVI-22-1, RP11-864N7.2, AP000350.7, AC027124.3, RP1-139G21.4, RPS28P1, RP13-34L8.8, RP11-568A7.1,
RP11-864G5.7, IGKV3D-34, RBMY2UP, LL22NC03-84E4.13, RP5-1014O16.9, RP11-539E17.3, RP11-616M22.9, AC009121.1, RP11-776A13.4, PGBD4P6, RP11-744J10.2, CHEK2P3, RFPL4AP5, RP11-651H2.1, TRDJ1, FAM90A8, POLR2LP1, GU182360.3, IGKV2-36, DUX4L1, DUX4L2, DUX4L3, DUX4L5, DUX4L6, RP1-81D8.6,
RP11-373F14.1, RP11-395E19.5, IGHD2OR15-2A, IGHD2OR15-2B, AC005042.1, AC006499.9, AC008622.1, AC010518.2, AC011380.1, AC012363.1, AC016734.1, AC022210.1, AC026449.1, AC055866.1, AC063956.1, AC063956.2, AC069499.1, AC073130.2, AC098784.1, AC104581.1, AC105009.1, AL135842.1, AL138751.1, AL158839.1, AL162426.1,
AL356135.1, AP001888.1, CH17-184J24.5, CR759815.1, CR847794.1, CT476828.15, CT476828.7, CT476828.8, GU182339.12, GU182339.6, GU182343.5, GU182347.12, GU182352.6, GU182354.3, GU182354.5, GU182358.3, IGHD1-1, IGHD1-14, IGHD1-20, IGHD1-26, IGHD1-7, IGHD1OR15-1A, IGHD1OR15-1B, IGHD2-15, IGHD2-2,
IGHD2-21, IGHD2-8, IGHD3-16, IGHD3-22, IGHD3-3, IGHD3-9, IGHD4-11, IGHD4-17, IGHD4-23, IGHD4-4, IGHD4OR15-4A, IGHD4OR15-4B, IGHD5-12, IGHD5-18, IGHD5-24, IGHD5-5, IGHD5OR15-5A, IGHD5OR15-5B, IGHD6-13, IGHD6-19, IGHD6-25, IGHD6-6, IGHD7-27, IGHVIII-22-2, MICG,
NMTRS-TGA3-1, RP1-66C13.2, RP11-145M9.2, RP11-157B13.10, RP11-324E6.8, RP11-467N20.8, RP4-655C5.7, RP6-166C19.18, RP6-166C19.23, TEX28P1, TEX28P2, TRBD1, TRDD1, TRDD2, TRDD3, USP9YP24, VN1R105P, WI2-1043J20.1, XXBAC-BCX105G6.11, ZNF736P12Y, KRT18P53, IGLJ4, GU182353.5, GU182355.5, RP11-1437A8.2,
IGLV3-30, RP11-324E6.4, IGHJ1P, RP11-147B8.3, ELOCP12, ELOCP6, TSPY16P, RP11-586K12.7, ELOCP35, CH17-184J24.3, CH17-184J24.4, CH17-220P3.1, CH17-220P3.2, CH17-220P3.3, AL049872.1, AC018902.1, CDY2B, RP11-564H18.1, RP11-541G7.4, CTD-3216D2.4, TSPY21P, REXO1L9P, AC007322.5, RP11-453N3.7, RP5-1021I20.7,
TSPY18P, TSPY19P, TRBJ2-1, RP11-468N14.3, RP11-552E4.4, IGHV1-14, MTND1P1, IGHVII-67-1, RP11-434J24.3, RP11-163I18.2, RP11-417P24.1, IGKV2-4, RP11-429G17.2, AC078974.2, LA16C-2F2.5, RP11-443C10.3, IGKV2D-36, ZYXP1, ELOCP15, ELOCP8, TAAR7P, RP11-510N19.3, IGHV3-65, RP11-196I18.2, IGHJ2P,
IGHVIII-26-1, RP5-1004I9.2, RP11-366N18.5, AC010518.3, RP6-166C19.17, RP6-166C19.20, RP11-303G3.10, IGHVIII-67-3, HSFY7P, HSFY8P, RP11-467N20.11, RP11-485B17.3, CT47A6, KRTAP9-10P, RP11-790L1.3, RP11-726G23.6, IGKV1OR2-11, IGKV1OR2-9, RP11-56L13.6, GU182338.2, RAB9AP1, RAB9AP3, RPL37P21, IGHVII-65-1, TRAJ59,
RP1-249C1.1, CH17-60O17.6, LCE3B, RP11-390C19.1, CTD-2358C21.2, LL22NC03-102D1.16, PRR20FP, USP9YP17, MTND2P3, AC083939.1, KRTAP10-8, RPL7AP13, GU182357.5, RP11-413N13.1, RP11-373F14.2, IGLJ6, RP11-27G13.5, CT476828.1, CT476828.10, CT476828.12, CT476828.13, CT476828.14, CT476828.16, CT476828.17, CT476828.18
